Therapeutic Target Database, successful target

Drugs by highest clinical status
Approved: Daratumumab
Phase 2: Mezagitamab
Phase 1/2: CD38 CAR T cells (car-t-cell-therapy); CD38 CAR-T Cell (car-t-cell-therapy); SAR-650984; MOR-202; Anti-CD38 CAR-T cells (car-t-cell-therapy); CD38-specific gene-engineered T cells (car-t-cell-therapy); CD38 and BCMA CAR-T Cells (car-t-cell-therapy(dual specific)); 4SCAR19 and 4SCAR38 (car-t-cell-therapy(dual specific)); ISB 1342
Phase 1: Anti-CD38 CAR-T cells (car-t-cell-therapy); CART-38 cells (car-t-cell-therapy); SAR444559; TAK-573; TAK-169; SAR442085; KP1237; 225Ac-labelled aCD38; CD38 CAR-T; AMG 424; SAR442257
Clinical trial: CAR-T cells targeting CD38 (car-t-cell-therapy)
Investigative: HuMax-CD38b (modulator)

Function: Has cADPr hydrolase activity. Also moonlights as a receptor in cells of the immune system. Synthesizes the second messagers cyclic ADP-ribose and nicotinate-adenine dinucleotide phosphate, the former a second messenger for glucose-induced insulin secretion.
EC number: EC 3.2.2.6
Class: Glycosylase
Synonyms: cADPr hydrolase 1; T10; Cyclic ADPribose hydrolase 1; ADPribosyl cyclase 1; ADPRC 1; ADP-ribosyl cyclase/cyclic ADP-ribose hydrolase 1; ADP-ribosyl cyclase 1; 2'-phospho-cyclic-ADP-ribose transferase; 2'-phospho-ADP-ribosyl cyclase/2'-phospho-cyclic-ADP-ribose transferase; 2'-phospho-ADP-ribosyl cyclase
Gene: CD38
Target: Cyclic ADP-ribose hydrolase 1 (CD38)
